# E-box binding

Organism: Arabidopsis thaliana
Source: Gene Ontology annotations
Aspect: molecular function
Evidence codes: IPI physical interaction

Binding to an E-box, a DNA motif with the consensus sequence CANNTG that is found in the promoters of a wide array of genes expressed in neurons, muscle and other tissues.

Genes annotated directly (1):
- AT1G06170 (basic helix-loop-helix (bHLH) DNA-binding superfamily protein): enables, IPI with EXL4 PMID:33393464; IPI with ATA20 PMID:33393464; IPI with TDF1 PMID:33393464; IPI with MEE48 PMID:33393464

Identifier: GO:0070888
Synonyms: E-box promoter binding
Parent terms: is a RNA polymerase II cis-regulatory region sequence-specific DNA binding
